MP:0005048 abnormal thrombosis
Mus musculus, Enrichr library MGI Mammalian Phenotype 2017

Set type: genes associated with a phenotype

Genes (49):
Adamts13 Ahr Bmal1 Cd40lg Ctsd Epcam F2rl2 F2rl3 F3 F5 Fbln5 Fbn1 Fermt3 Fgg Flna Fshr Gdf15 Gp1bb Gpx3 Hmox1 Itgb3 Jup Lat Notch3 Nt5e
P3h2 Pdlim1 Pdlim7 Pf4 Plat Plau Plg Ppp1r13l Prdx6 Proc Procr Pros1 Ptger3 Ptgs2 Rgs18 Cd36 Serpinc1 Serpind1 Smad6 Spta1 Stim1 Tfpi Thbd Wrn
